Organism: Mus musculus
Source: MSigDB 2026.2.Mm, GO biological process

Members (5):
- Iqgap3 (IQ motif containing GTPase activating protein 3)
- Iqgap2 (IQ motif containing GTPase activating protein 2)
- Iqgap1 (IQ motif containing GTPase activating protein 1)
- Plec (plectin)
- Gulp1 (GULP, engulfment adaptor PTB domain containing 1)

Set: GOBP_ACTOMYOSIN_CONTRACTILE_RING_ASSEMBLY_ACTIN_FILAMENT_ORGANIZATION
actomyosin contractile ring assembly actin filament organization
Exact source: GO:2000689
